Organism: Mus musculus
Source: Enrichr library KOMP2 Mouse Phenotypes 2022
Set type: genes associated with a phenotype
Resource: https://www.mousephenotype.org/

Genes (85):
Fbxo21, Fbxl18, Tcf7l1, Hsf4, Efna4, Dhx40, Dusp11, Mettl5, Zc3h13, Ik, Rnf168, Abi2, Slc25a28, Btbd7, Hspb6, Top2a, Hip1, Pex6, Aspa, Sdr42e1, Sf3b3, Abhd17b, Irx3, Vps13c, Anpep,
Kat14, Coq6, Nab2, Elk4, Dsc2, Zc3hc1, Sema3f, Myo5a, Plekha5, Tmem108, Knstrn, Rab39b, Sik3, Nsun2, Inpp1, Grb7, Zc3h14, Barx2, Frmd3, Pah, Trrap, Spry4, Ankrd35, Myo10, Ccr3,
Vps26c, Asxl1, Ube3b, Nfil3, Glyctk, Ltn1, Pnldc1, Agap1, Cog6, Diaph3, Klhl5, Trpa1, Tmem63b, Nfkb1, Slc17a2, Slc26a9, Chmp3, Ncs1, Ppat, Thap1, Gtpbp10, Ahcyl1, Mtmr3, Camsap3, Pepd,
Cidea, Zzz3, Prdm4, Spns2, Pfn1, Pitx1, Dap, Pex3, Dnm1l, Tacr3

Gene set: Abnormal Cornea Morphology (MP:0001312)
